Organism: Drosophila melanogaster
Source: FlyBase phenotype annotations (phenotypic class, or the anatomical structure affected)

Genes whose perturbation gives this phenotype (21):
- cnn (centrosomin): cnn<HK21> (somatic clone) PMID:19619498
- pdm2 (POU domain protein 2): pdm2<Δmiti.hs> (heat sensitive) PMID:8050358; pdm2<Δmiti.Hsp83> PMID:8050358
- l(3)mbt (lethal (3) malignant brain tumor): l(3)mbt<ts1> (larval stage, heat sensitive) PMID:2518684; l(3)mbt<unspecified> (heat sensitive) PMID:2125556; l(3)mbt<ts1> (heat sensitive) PMID:8507589
- Ggamma1 (G protein gamma subunit 1): Gγ1<N159> PMID:14981094
- Rca1 (Regulator of cyclin A1): Rca1<03300> PMID:10331986
- Rx (Retinal Homeobox): Rx<10155> (P-stage, somatic clone) PMID:27455861
- Pp1-87B (Protein phosphatase 1 at 87B): Pp1-87B<87Bg-2> PMID:8224813; Pp1-87B<87Bg-3> PMID:8224813; Pp1-87B<87Bg-5> PMID:8224813; 3 more
- pros (prospero): pros<17> PMID:16549393
- omd (oocyte maintenance defects): omd<348> (larval stage, somatic clone) PMID:31018143
- stg (string): stg<hs.PE2> PMID:10331986
- Antp (Antennapedia): Antp<25> (embryonic stage, increased number) PMID:18948419
- brat (brain tumor): brat<11> PMID:16549393; brat<2L-150-11> PMID:16564014
- cno (canoe): cno<R2> (somatic clone, third instar larval stage) PMID:28619817
- Shmt (Serine hydroxymethyl transferase): Shmt<m3-5> (decreased number, larval stage) PMID:36896963
- per (period): per<01> (decreased number, larval stage) PMID:33763414
- numb (numb): numb<2> (germline clone) PMID:10534619; numb<UAS.cWa> (somatic clone, third instar larval stage) PMID:16508311; numb<4> (germline clone) PMID:10534619
- Mcm3 (Minichromosome maintenance 3): Mcm3<smu> (third instar larval stage) PMID:27283469
- CycE (Cyclin E): CycE<hs.II> (ectopic) PMID:14973280
- tll (tailless): tll<l49> (somatic clone, third instar larval stage) PMID:19084514; tll<l49> (embryonic stage) PMID:31271353
- SoxN (SoxNeuro): SoxN<GA1192> PMID:12183372
- barc (barricade): barc<m4-2> (somatic clone) PMID:28935704

Further genes annotated to more specific terms (21):
- insc (inscuteable)
- hkb (huckebein)
- klu (klumpfuss)
- N (Notch)
- l(2)GA1019 (lethal (2) GA1019)
- mira (miranda)
- mid (midline)
- Cdk1 (Cyclin-dependent kinase 1)
- Ppt1 (Palmitoyl-protein thioesterase 1)
- sim (single-minded)
- CycA (Cyclin A)
- sli (slit)
- baz (bazooka)
- kuz (kuzbanian)
- pins (partner of inscuteable)
- Fer1HCH (Ferritin 1 heavy chain homologue)
- aqz (aaquetzalli)
- l(2)GA339 (lethal (2) GA339)
- Fer2LCH (Ferritin 2 light chain homologue)
- robo1 (roundabout 1)
- nub (nubbin)

Phenotype: ganglion mother cell
Daughter cell formed through asymmetric division of a neuroblast, typically generating two postmitotic neurons.
Identifier: FBbt:00005149
Parent terms: is a somatic precursor cell
Child terms with annotated genes: embryonic ganglion mother cell (9); ganglion mother cell GMC1-1a (9); ganglion mother cell GMC4-2a (14); ganglion mother cell GMC4-2b (1)
